JUN kinase binding
Mus musculus, Gene Ontology annotations

Binding to JUN kinase, an enzyme that catalyzes the phosphorylation and activation of members of the JUN family.

Identifier: GO:0008432
Synonyms: JNK binding
Parent terms: is a protein kinase binding
Aspect: molecular function
Evidence codes: IBA biological aspect of ancestor; IDA direct assay; IEA electronic annotation; IPI physical interaction; ISO sequence orthology; ISS sequence or structural similarity; NAS non-traceable author statement

Genes annotated directly (10):
- Rnf13 (ring finger protein 13): enables, ISS; IEA; ISO
- Dusp10 (dual specificity phosphatase 10): enables, IEA; ISO
- Mapk8ip3 (mitogen-activated protein kinase 8 interacting protein 3): enables, IPI with Mapk10 PMID:10523642; IPI with Mapk8 PMID:10523642; IPI with Mapk9 PMID:10523642; IBA; 1 more
- Spag9 (sperm associated antigen 9): enables, IDA PMID:15767678; IDA PMID:12391307; IBA; IEA
- Lmnb1 (lamin B1): enables, NAS PMID:19028838
- Mapk8ip2 (mitogen-activated protein kinase 8 interacting protein 2): enables, IBA
- Gstp1 (glutathione S-transferase, pi 1): enables, IPI with Mapk8 PMID:11279197
- Mad2l2 (MAD2 mitotic arrest deficient-like 2): enables, ISS; IEA; ISO
- Hes1 (hes family bHLH transcription factor 1): enables, ISO; IEA
- Mapk8ip1 (mitogen-activated protein kinase 8 interacting protein 1): enables, IBA; ISO; IEA

Genes annotated directly: enables, ISO (7):
Kif5b, Atn1, Ptk2, Daxx, Map3k1, Tgif1, Dusp16
